# drug transmembrane transport (GO:0006855)

Organism: Saccharomyces cerevisiae
Source: YeastEnrichr library GO Biological Process 2018
Set type: genes annotated to a Gene Ontology biological process

Genes (16):
QDR3, YDR338C, HOL1, ATR1, QDR2, TPO2, DTR1, PDR10, TPO4, QDR1, YHK8, ERC1, TPO1, AQR1, FLR1, TPO3
